JMJD6
Homo sapiens, miEAA, miRTarBase mature

microRNAs (3):
hsa-miR-92a-3p, hsa-miR-484, hsa-miR-1260b
